double-stranded DNA endonuclease activity
Mus musculus, Gene Ontology annotations

Catalysis of the hydrolysis of ester linkages within a double-stranded DNA molecule by creating internal breaks.

Identifier: GO:1990238
Synonyms: double-stranded DNA endodeoxyribonuclease activity
Parent terms: is a DNA endonuclease activity; is a hydrolase activity, acting on ester bonds
Aspect: molecular function
Evidence codes: IBA biological aspect of ancestor

Genes annotated directly (1):
- Rag1 (recombination activating 1): contributes to, IBA
